Organism: Mus musculus
Source: Mouse Genome Informatics, Mammalian Phenotype annotations of single-gene genotypes

Genes whose perturbation gives this phenotype (1):
- Aga (aspartylglucosaminidase): Aga<tm1Pltn>/Aga<tm1Pltn> PMID:9425233; Aga<tm1Vk>/Aga<tm1Vk> PMID:8946839

Phenotype: aspartylglucosaminuria
high urinary levels of aspartylglucosamine, a derivative of aspartic acid; caused by deficient activity of the enzyme N-aspartyl-beta-glucosaminidase (aspartylglucosaminidase) which normally cleaves long sugar chains known as oligosaccharides in the lysosome
Identifier: MP:0011516
Synonyms: AGU; aspartylglycosaminuria
Parent terms: is a aminoaciduria
